Set: Eastern equine encephalitis virus NS4
Species: Homo sapiens
Database: Enrichr library Virus-Host PPI P-HIPSTer 2020
Set type: human proteins that interact, or are predicted to interact, with a virus or viral protein
Resource: http://phipster.org/

Genes (30):
CD8A GSK3B YWHAB GRB2 TP53 ATM YWHAZ RB1 BRCA1 RBL1 EP300 STAT3 CDK2 BAG3 YWHAH SQSTM1 CUL1 SFN YWHAE YWHAG TRIM28 EGFR YWHAQ RBL2 ELAVL1
STAT1 TRIB3 SUMO2 APP VARS1
